Organism: Rattus norvegicus
Source: Gene Ontology annotations
Aspect: biological process
Evidence codes: IMP mutant phenotype

Genes annotated directly (1):
- Egr1 (early growth response 1): involved in, IMP PMID:8910451

GO term: positive regulation of glomerular metanephric mesangial cell proliferation
Any process that increases the frequency, rate or extent of metanephric glomerular mesangial cell proliferation.
Identifier: GO:0072303
Parent terms: is a positive regulation of glomerular mesangial cell proliferation; is a regulation of metanephric glomerular mesangial cell proliferation
Regulates: positively regulates metanephric glomerular mesangial cell proliferation involved in metanephros development
